# GO0051895 negative regulation of focal adhesion assembly

Organism: Mus musculus
Source: miEAA, miRWalk GO mature

microRNAs (11):
mmu-miR-216a-5p, mmu-miR-17-5p, mmu-miR-21a-5p, mmu-miR-486a-5p, mmu-miR-18a-5p, mmu-miR-19b-3p, mmu-miR-9-5p, mmu-miR-20a-5p, mmu-miR-214-3p, mmu-miR-217-5p, mmu-miR-205-5p
